# ZNF462 (zinc finger protein 462)

Organism: Homo sapiens
Source: ChEA3 tissue library, muscle
Content: genes co-expressed with the factor in samples of this tissue

Co-expressed genes (300):
SIX3, ANK3, ANKS1B, KAT7, FGF8, RP11-324H7.1, RP3-499B10.3, ARHGEF26, OR52J1P, SPACA1, VN1R31P, TMEM144, RP11-536C10.21, RP11-107P7.2, PRDM14, ZNF397, CPEB1, CU104787.1, FSCN3, RP11-118H4.3, SRGAP1, OR6C75, EEF1A1P31, NKAIN4, BIRC7,
AL031601.5, OR5M12P, CSAG1, H3P36, VN1R36P, RP11-123C21.2, KATNBL1P1, CDIN1, DPP6, RIC8B, OR4C16, RP11-354K4.1, AC009313.2, OR6C71P, CSAG3, LDLRAD2, RP11-691N7.6, OR14C36, C20orf144, CD37, PRRT2, HNRNPA1P40, RP11-603B24.6, RP11-814E24.1, RP11-85L21.5,
CTD-2062F14.2, RP11-864N7.1, GEMIN6, RHD, OR4A3P, OR6C76, H4C3, RP5-994D16.11, MARK2P5, MED28P6, CTRL, RP11-536C10.14, ZNF688, RP11-484L7.1, RP11-180I4.1, RP11-235G24.2, NEFMP1, RP11-529A4.9, OR4G11P, FABP5P4, MTND2P7, AP000619.5, RP4-753D5.3, SAG, OR11G1P,
ATP5F1EP1, RP11-318G8.2, TTC39CP1, MMAB, BMS1P19, PDZD7, OR4C48P, RP11-265D19.7, RNFT2, CUX2P1, RP1-190J20.2, RP11-506B6.5, MIXL1, RP11-622J9.1, ZNHIT1, PLD5, EMC3-AS1, HMGB3P5, DTX2, APOBEC3AP1, BACH2, RP5-937E21.1, CST12P, RP11-296C13.1, AC005086.1,
INSL6, AC073551.1, CFC1B, OR7E41P, SLC24A2, AC104698.2, MTND5P21, OR7E103P, HMGB3P19, MGA, RP11-955H22.4, AL353662.1, YIPF4, RP11-419N10.6, SPATA17, RP11-275O18.1, DNAJB7, OR4P4, OR5F1, SLC3A1, SLC60A2P1, CNNM2, H3P6, OR6C7P, SHH,
OR5BC1P, HMGN2P26, GAGE12H, RPS26P30, RP13-93L13.2, CTD-2345H1.1, FAHD2CP, RBM22P2, NEK4P3, PGM5P2, OR6C64P, AC012497.2, AC005752.10, GANC, C10orf120, RP11-490P13.2, SLC25A45, PCDHA5, STK3, RP11-38O23.4, RP11-350E12.6, RP11-983G14.5, DCD, AC073143.1, OR2Y1,
CFAP53P1, RRN3P3, TAS2R41, PATE2, PCDHB1, AAK1, RP11-408E1.1, GDPGP1, RP11-510D21.2, C3orf62, RP11-617J18.1, CNDP1, ZNF333, ME2, OR5BN2P, TNRC6B, UNGP1, RP11-227H4.1, STPG1, OR10R2, KNOP1P1, EI24P3, RP11-44D5.1, ZNF70, VPS53,
MSR1, KB-1980E6.2, RP11-244C20.2, CCNB3P1, LRCH3, RAX2, LCOR, IGHVIII-20-2, VN1R17P, RP1-321E8.5, RPL7P9, ZP3, RP11-567B20.2, EXPH5, FZD3, PCMTD1P2, RP11-305A4.5, OR4T1P, VN1R79P, SCYL3, AL365202.1, AVL9, OR5M14P, SLC52A1, OPRPN,
IGKV3D-25, POLR3GP2, RP11-483E23.3, CTC-479C5.12, RSKR, TRAJ41, ZC3H8, RP11-358N4.5, SCLY, SRARP, SEC14L3, RAD54L2, NMD3, CHD7, CAPN12, MRNIP, CCDC200, HMBOX1, MDM4, RP11-144G6.13, GAGE12E, RP11-358L22.2, ARID5B, CNOT7, GRM6,
RIT1, TRAPPC5, RP11-284L19.1, SUZ12P1, KAT6A, CTD-2521M24.4, OR8B6P, VENTXP4, RP11-99A14.1, GARIN2, RP11-583F24.5, PINLYP, PLAG1, LRRC37B, RAB28P4, ZNF891, CTB-186H2.2, MYO15A, AL354828.1, OR6C74, OR5T3, B3GNTL1P1, MTPAP, SNX29P2, XPNPEP3,
RGS16, RP11-561G1.3, RP1-69B13.2, LAT2, RP1-321E8.4, RP11-753E22.2, AJ239321.3, OR1AB1P, ZNF652, RP11-58E21.1, NICOL1, OR8G1, RP13-580B18.1, RREB1, RP11-81B23.1, OR4D7P, IL12RB1, RP5-928E24.4, PIAS2, HMGB1P47, C2orf92, AC140725.8, MRTFB, TFAP4, VSTM1,
MED28, RP11-468N14.1, OR8H2, ZNF285, SH2D3A, SFXN5, CHST12, CRPPA, RP11-563H6.1, CTD-2206N4.4, CTC-575D19.1, RP11-428G5.7, ZNF154, RPS6P7, HMGB3P26, DAND5, PROM2, RP13-644M16.2, GATAD1, CCL22, RP11-617O8.1, CTD-3051L14.13, C16orf82, HMGB1P38, P2RX5-TAX1BP3
